Organism: Homo sapiens
Source: ChEA3 tissue library, breast
Content: genes co-expressed with the factor in samples of this tissue

Co-expressed genes (300):
RP11-359M6.2, CFAP251, KAT7, CTD-2062F14.2, LYPD4, RPL7P44, RP11-123C21.2, AC005786.3, ARHGEF26, RP11-2J18.1, RPSAP73, RPL7P2, RP5-994D16.11, SPATA17, RP11-447H19.4, ANK3, RPL7P7, RPL7P9, HSPE1P5, MT1P3, RPL36AP41, RP11-328L11.1, RP5-928E24.4, RP11-312B8.2, RP1-190J20.2,
RP11-12K11.1, AC016727.3, CDH6, RP11-283C24.2, ZNHIT1, RP11-550C4.4, NDUFS6, THAP5, RPL31P2, CTB-55P19.1, RP11-14J7.1, CTA-292E10.7, RP11-373N24.2, AP000619.5, DEFB114, MRPS33P2, MT1P1, RP11-1118M6.2, SRGAP1, MT2P1, BOLA3P3, RPL41P2, BMS1P19, SCYL3, NACA3P,
AC107399.1, ARHGAP44, RP13-93L13.2, RPS7P4, RPL36AP43, RP11-34P1.2, RP11-425L10.1, COL8A1, MT1CP, RP13-362E11.3, NIFKP7, RP11-692N5.2, RP5-1009N12.1, MARCKSL1P2, AC018512.1, EEF1A1P31, H3P36, BTBD7P1, RPL35P8, RP6-14C6.3, AC006509.7, RBM22P2, AC090955.5, VSIG10, EEF1DP7,
MRPS18CP4, SAG, SENP8, PTMAP2, BCL11A, AC015977.5, CTC-523E23.10, YRDCP3, AC009977.1, RP1-69E11.3, RP11-108K3.5, AF277315.13, AC079767.3, GDF7, FMO10P, RPL24P8, RPL15P3, RP3-499B10.3, RP11-585K6.2, KSR2, ZNF114, RPS26P52, RPS23P8, SYTL2, RPL23AP73,
AC005752.10, HTATSF1P1, RPL35P4, EEF1B2P6, ZNF3, RP11-107F6.4, HSPA4, RP11-1042B17.1, ZC3H8, RPL27AP, AGBL2, UPK2, LHFPL3, RP11-59H7.1, RPL6P27, RP4-569D19.5, SNRPFP1, RP11-119F7.6, SCN11A, RP11-478C6.4, RPS24P7, FAM86C2P, KICS2, ATP9A, CEP89,
NAIF1, OR9Q1, COA8, TSLIG1, MMAB, YIPF4, RNF122, HTR7P1, EYA1, MARVELD2, RPL7AP33, PAQR8, RP11-57C19.6, CTD-2557P19.4, TMEM105, ZNF461, RP11-563H6.1, GJD2, LRRC37A14P, SALL1P1, RP5-882O7.1, SNIP1, PGAM4P1, SLC60A2P1, DPPA5,
AC023347.2, PEX26, AC073657.1, RP11-466F5.9, RP11-17M15.2, SPATA4, RPSAP11, KRT8P9, CHEK2P4, SLC4A1, FAM181B, USP8, RP11-111M22.2, RP11-292K15.2, RP11-692M12.5, KB-1582A10.1, DNAJB8, AC073551.1, MPTX1, KNCN, RPL36AP29, RP11-506B6.5, MTATP6P27, RP5-933K21.2, ZNF215,
RPS20P2, FAM47C, RP11-382A20.3, OR52Y1P, RPS20P10, RP11-453N3.1, COQ5, SLC25A6P6, KRT8P46, OR4D8P, LIN28AP1, CH507-254M2.4, CTB-164L20.1, RP11-1437A8.7, RP11-23E10.7, OR5BC1P, KRTAP22-1, USP17L3, OR5AN2P, RP11-476I15.5, RP1-278E11.3, AC130709.1, OR4F14P, CYMP, RP11-810F22.1,
AL672296.1, RP11-702L6.1, GU182343.1, CYP1D1P, RP11-234N17.1, ZNF761, RPS27P5, SCRG1, RP11-113D19.9, LRIT2, SNX19P2, CACNB1, RP11-15J23.1, ATP5MC1P7, TUBB4BP5, RP11-349A22.2, RP11-16P20.2, GAPDHP53, REXO1L9P, FAM166AP1, ARF1P1, NOC2LP2, RP11-383G10.1, CACNG3, RP11-728L1.1,
LL0XNC01-37G1.2, RP11-266E8.2, OPN1LW, OR4G11P, RP4-809F18.1, TRIM51CP, TFDP3, RP11-583F24.6, KRT19P3, RP11-589C21.1, IGHVIV-44-1, AC006355.3, RP11-467J12.3, RP11-93B21.1, MC3R, RP11-68E19.1, RSKR, RP11-562I5.1, BEAN1, RP11-598O12.1, VENTXP2, RP11-342M3.2, MTCO2P7, MARVELD3, IQCF2,
RP11-882I15.1, CYCSP55, CASTOR3P, RP11-364B6.2, CDCA4P2, WDR82P1, TRIM64C, BCAS3, DPRXP7, RP11-312A15.1, ATP5F1AP2, OR52T1P, RP11-169E6.3, CTB-63M22.1, ZNF433, RP11-551G24.3, SCIN, RP4-764D2.1, ZNF734P, FUT9, WTAPP1, RFC5P1, Z97634.3, CTB-167G5.6, ACR,
RP11-509P12.1, CABYRP1, RP5-1068B5.1, RP11-632K20.6, SLC13A5, CIAPIN1P, XKR4, HOXB2, KRTAP6-3, AC097374.2, SENP7, RPS7P8, EIF3KP2, IL18RAP, RPL7AP25, CTD-2287O16.1, CTD-2356P16.6, DHX9P1, CHRNB4, SLC25A30, PRAMEF28P, FAM163B, PGAM1P12, OSR2, RP5-884C9.3

Transcription factor: SALL4 (spalt like transcription factor 4)
